HOXD8 (homeobox D8)
Homo sapiens, ChEA3 tissue library, retina

Content: genes co-expressed with the factor in samples of this tissue

Co-expressed genes (300):
RAB19, HOXD9, GDF15, NEURL3, CDCP1, EREG, AC013467.1, ERFE, IL6, CDC42P1, SLCO4A1, RP11-429A20.2, TRIML2, HSPE1P26, EIF3FP1, SFTPA1, MOCOS, FLNB, PAX8, RP11-191L9.5, RP11-1029F8.1, RP11-686G8.1, ERBB3, IRAK2, RPL23AP2,
PSORS1C2, RAB3D, ARHGEF34P, AC013444.1, DUXAP8, TM4SF19, PTPRH, TIMD4, RPL12P14, AL356585.1, AL356585.2, PLEK2, CLDN1, AREG, CATSPERZ, LAMB3, SFTPA2, RP1-169P22.2, DRC10, ZNF587P1, HAVCR1, NDUFA9P1, GPRC5D, DUXAP9, H2AB3,
RBPMSLP, PRKAG2, BTF3P6, TPT1P13, RP13-492C18.2, RP11-210K20.6, TNFSF18, PIP5KL1, ARHGEF16, WNT7B, ATP6V0E1P1, SLFNL1, GNL3L, SFN, RP11-87N3.6, HOXD11, NBEAP3, RP11-713C19.1, RP11-487E1.2, RP11-864N7.2, RPS6KA1, NFU1P2, MARK3P3, CPSF1P1, CCNJP2,
AIMP1P2, CT45A3, GHSR, RARRES2P6, PABPC1L, PDZK1IP1, RP11-466H18.1, CTD-2372A4.1, ASLP1, SLC16A5, RP11-274J7.3, PAX2, VN1R35P, TYMP, HOXD10, AC002075.3, PISD, NF1P2, ABCC3, RP11-314N13.10, TCL1B, HORMAD1, NUGGC, RP11-182I10.2, ARHGEF5,
AQP7P1, RPS5P2, GCNT7, RP11-49I11.2, FDX1P1, HELZ2, HMGB2P1, RP11-613E4.5, IGFL1P2, OSMR, TARS1, COX6CP1, CBS, RP4-803A2.2, HOXC9, PPIAP16, RP11-391L3.5, MRPL42P6, SECTM1, RESF1, DNAJB6, CLIP2, AK3P5, RP11-268G12.2, NDUFB10P2,
RP11-164H5.1, RELB, ASIP, FAM25A, BLZF2P, RP11-451F14.1, CXCL8, RP11-365D23.4, MOB3C, DFFA, TOP1MT, RP11-1029M24.4, ACTL11P, TRIM80P, RP11-3K24.2, CXCL2, KLF4, RP11-129B9.2, FERMT1, PRSS22, AC012066.1, IER3, RP11-643A5.1, OR2A7, BCAR3,
FLCN, SHH, RAPGEF3, AADACL2, NFAT5, AC013410.1, LCN2, LAMC2, NUAK2, IL17C, CD40, EID3, RPL36AP33, RP11-50I19.1, FGD6, RP11-670E13.3, GALNS, CASR, SLC48A1, SERPIND1, UPP1, RP11-403I13.10, RP11-592N21.1, FDPSP3, HNF1B,
TM4SF19-DYNLT2B, MYEOV, ARHGEF35, RP1-168P16.3, RP11-231N9.1, AL589743.1, ADGRG6, RPL36AP41, LRP5L, ZFP64, NANOGP9, RP3-391O22.3, PSD4, RP11-687F6.4, BLACE, RP1-308E4.1, KLHDC4, CTD-2396E7.7, CCL20, CGAS, LA16C-60H5.7, ICAM1, MAGOH3P, KLRC2, RP11-536C10.5,
RP11-55J15.2, RP11-758B24.1, C11orf91, PDHA1P1, CLDN4, LBX2, POLR3DP1, AC005488.11, ADAT1, AC007919.19, LAT2, YARS1, IFITM9P, RP11-49I11.3, AC016831.6, RP11-467L13.5, RP11-22B10.3, FBLIM1, SPATC1, C15orf62, RP11-182I10.1, CTPS1, CEP72, LOC102724560, PM20D1,
RP11-811I15.1, RP11-467P22.5, NCOA3, AKIRIN1P2, AL109923.1, TRIM25, MARK2P17, RHOF, ABTB2, RP5-1049G16.4, ARHGAP8, CLDN11, RP13-492C18.1, TNFRSF10A, PAQR7, HOXD1, HIGD1AP16, GAPDHP39, CYBA, BANF1P1, RP11-356I18.1, CTD-2331H12.8, KLRC3, B4GALNT3, SACK1G,
YBX1P8, TNF, SPINT2, ITGB3, RP11-647O20.1, RP11-646D13.1, GRB7, PLP2, USP31, ARHGAP45, ITCH, ARPC4-TTLL3, WDR70, MKNK2, RP11-383B24.3, EGFR, NSUN2, DENND3, DMKN, SERBP1P4, TBC1D20, MTMR12, RP11-87C12.2, CDC25B, ARF1P2,
U51561.1, SLC38A7, BAIAP2L1, RP11-496I2.5, POU5F1P5, AC068491.3, RP11-96C23.12, STK4, ARAFP1, FTH1P4, CXCL1, KIAA0930, IL18R1, SNX9, NDUFB4P10, TP53TG5, ZFP69B, PLAU, RP11-312P21.2, RPL31P58, AC012314.19, RP11-161H23.10, RP11-456N14.6, RBM22P3, SMCR8
